GO term: histone H3K4 methyltransferase activity
Species: Homo sapiens
Database: Gene Ontology annotations
Description: Catalysis of the reaction: S-adenosyl-L-methionine + histone H3 L-lysine (position 4) = S-adenosyl-L-homocysteine + histone H3 N6-methyl-L-lysine (position 4). This reaction is the addition of up to three methyl groups to the lysine residue at position 4 of the histone H3 protein.
Identifier: GO:0042800
Synonyms: histone H3 lysine 4-specific methyltransferase activity; histone H3K4 methylase activity; histone lysine N-methyltransferase activity (H3-K4 specific); histone methylase activity (H3-K4 specific); histone methyltransferase activity (H3-K4 specific); histone-H3K4 methyltransferase activity
Parent terms: is a protein-lysine N-methyltransferase activity; is a histone H3 methyltransferase activity
Child terms with annotated genes: histone H3K4 monomethyltransferase activity (8); histone H3K4 dimethyltransferase activity (1); histone H3K4 trimethyltransferase activity (5)
Aspect: molecular function
Evidence codes: EXP inferred from experiment; IBA biological aspect of ancestor; IDA direct assay; IEA electronic annotation; IMP mutant phenotype; ISS sequence or structural similarity; NAS non-traceable author statement

Genes annotated directly (15):
- KMT2B (lysine methyltransferase 2B): enables, IMP PMID:17166833; IDA PMID:17500065; IEA; IBA
- KMT2D (lysine methyltransferase 2D): enables, IEA; ISS
- SETD4 (SET domain containing 4): enables, ISS; IBA; IEA
- PRDM7 (PR/SET domain 7): enables, IDA PMID:27129774; IEA
- SETBP1 (SET binding protein 1): enables, IBA
- KMT2C (lysine methyltransferase 2C): enables, IDA PMID:17500065; IEA
- SETMAR (SET and mariner transposase domain methyltransferase): enables, IDA PMID:16332963; IBA
- SMYD1 (SET and MYND domain containing 1): enables, IEA; IBA
- SETD1B (SET domain containing 1B, histone lysine methyltransferase): contributes to, IDA PMID:17355966 | enables, IEA
- ASH1L (ASH1 like histone lysine methyltransferase): enables, IBA; IEA
- SETD1A (SET domain containing 1A, histone lysine methyltransferase): enables, IDA PMID:20862685; IEA; IBA
- KMT2A (lysine methyltransferase 2A): enables, IMP PMID:15960975; IDA PMID:19187761; IDA PMID:19556245; EXP PMID:22012064; 4 more
- WDR5 (WD repeat domain 5): enables, IEA
- NSD3 (nuclear receptor binding SET domain protein 3): enables, IEA
- PRDM9 (PR/SET domain 9): enables, IDA PMID:24095733; IMP PMID:24634223; IDA PMID:26833727; IBA

Complexes and other annotated entities (7):
- Histone-lysine N-methyltransferase complex, KMT2B variant: enables, NAS PMID:26886794
- Histone-lysine N-methyltransferase complex, SET1B variant: enables, NAS PMID:26886794
- Histone-lysine N-methyltransferase complex, KMT2C variant: enables, NAS PMID:26886794
- Histone-lysine N-methyltransferase complex, SET1A variant: enables, NAS PMID:26886794
- Histone-lysine N-methyltransferase complex, KMT2D variant: enables, NAS PMID:26886794
- Histone-lysine N-methyltransferase complex, KMT2A variant: enables, NAS PMID:31804488
- NSL histone acetyltransferase complex: enables, IDA PMID:24244196

Further genes annotated to more specific terms (3):
SMYD3 SETD7 SMYD2
